Organism: Candida albicans SC5314
Source: Gene Ontology annotations
Aspect: biological process
Evidence codes: IEA electronic annotation

Genes annotated directly (1):
- HUT1 (Hut1p): acts upstream of or within, IEA

GO term: UDP-glucose transmembrane transport into endoplasmic reticulum
The directed movement of UDP-glucose from cytosol to endoplasmic reticulum.
Identifier: GO:0120112
Parent terms: is a UDP-glucose transmembrane transport; is a cytosol to endoplasmic reticulum transport
